RNA polymerase II general transcription initiation factor activity
Nakaseomyces glabratus CBS 138, Gene Ontology annotations

A general transcription initiation factor activity that contributes to transcription start site selection and transcription initiation of genes transcribed by RNA polymerase II. The general transcription factors for RNA polymerase II include TFIIB, TFIID, TFIIE, TFIIF, TFIIH and TATA-binding protein (TBP). In most species, RNA polymerase II transcribes all messenger RNAs (mRNAs), most untranslated regulatory RNAs, the majority of the snoRNAs, four of the five snRNAs (U1, U2, U4, and U5), and other small noncoding RNAs. For some small RNAs there is variability between species as to whether it is transcribed by RNA polymerase II or RNA polymerase III. However there are also rare exceptions, such as Trypanosoma brucei, where RNA polymerase I transcribes certain mRNAs in addition to its normal role in rRNA transcription.

Identifier: GO:0016251
Synonyms: basal RNA polymerase II transcription factor activity; general RNA polymerase II transcription factor activity; GTF2 activity
Parent terms: is a general transcription initiation factor activity
Aspect: molecular function
Evidence codes: IEA electronic annotation

Genes annotated directly: enables, IEA (10):
CAGL0I06688g, CAGL0J10934g, CAGL0G04059g, CAGL0L08250g, CAGL0J06842g, CAGL0L02057g, CAGL0H10318g, CAGL0D05478g, CAGL0K07964g, CAGL0M05863g
